Organism: Homo sapiens
Source: Harmonizome dataset HuGE Navigator Gene-Phenotype Associations
Set type: phenotype
Association: gene-phenotype associations by automated GWAS curation
Measurement: genetic association by text-mining

Genes (10):
- UGT1A1 (UDP glucuronosyltransferase family 1 member A1)
- IFNL3 (interferon lambda 3)
- SPP1 (secreted phosphoprotein 1)
- SLC29A2 (solute carrier family 29 member 2)
- SLC28A2 (solute carrier family 28 member 2)
- SLC29A1 (solute carrier family 29 member 1 (Augustine blood group))
- SLC28A3 (solute carrier family 28 member 3)
- ITPA (inosine triphosphatase)
- G6PD (glucose-6-phosphate dehydrogenase)
- COL4A1 (collagen type IV alpha 1 chain)

Set: Anemia, Hemolytic
